# spinocerebellar ataxia 1

Organism: Mus musculus
Source: Alliance of Genome Resources disease annotations
Evidence codes: IEA electronic annotation; TAS traceable author statement

An autosomal dominant cerebellar ataxia that is characterized by ataxia, dysarthria, dysphagia, dystonia and peripheral neuropathy that begins in early adulthood, has material basis in the expanded (CAG)n trinucleotide repeat of ataxin-1 gene on chromosome 6p22.

Associated genes (1):
- Atxn1 (ataxin 1): implicated, TAS (Atxn1<tm1Hzo>) PMID:12086639 | implicated via orthology, IEA based on ATXN1 (Hsa)

Identifier: DOID:0050954
Synonyms: ATXN1-RELATED CONDITION; cerebelloparenchymal disorder I; CPD1; Menzel type OPCA; olivopontocerebellar atrophy I; olivopontocerebellar atrophy IV
Parent terms: is a autosomal dominant cerebellar ataxia
